Phenotype: Megaloblastic anemia
Species: Homo sapiens
Database: Human Phenotype Ontology gene annotations
Description: Anemia characterized by the presence of erythroblasts that are larger than normal (megaloblasts).
Identifier: HP:0001889
Synonyms: Megaloblastic anaemia
Parent terms: is a Macrocytic anemia
Child terms with annotated genes: Pyrimidine-responsive megaloblastic anemia (1); Folate-unresponsive megaloblastic anemia (1); Folate-responsive megaloblastic anemia (2); Thiamine-responsive megaloblastic anemia (1)

Genes with this phenotype in their diseases (18):
- AMN (amnion associated transmembrane protein): Imerslund-Gräsbeck syndrome (ORPHA:35858, very frequent); Imerslund-Grasbeck syndrome type 2 (OMIM:618882, 2/8)
- CBLIF (cobalamin binding intrinsic factor): Congenital intrinsic factor deficiency (ORPHA:332, very frequent); hereditary intrinsic factor deficiency (OMIM:261000, 1/1)
- CUBN (cubilin): Imerslund-Gräsbeck syndrome (ORPHA:35858, very frequent); Imerslund-Grasbeck syndrome type 1 (OMIM:261100, 1/1)
- DHFR (dihydrofolate reductase): constitutional megaloblastic anemia with severe neurologic disease (OMIM:613839, 2/3)
- FTCD (formimidoyltransferase cyclodeaminase): Formiminoglutamic aciduria (ORPHA:51208, occasional); formiminoglutamic aciduria (OMIM:229100)
- HPRT1 (hypoxanthine phosphoribosyltransferase 1): Lesch-Nyhan syndrome (OMIM:300322)
- LMBRD1 (LMBR1 domain containing 1): Methylmalonic acidemia with homocystinuria type cblF (ORPHA:79284, very frequent); methylmalonic aciduria and homocystinuria type cblF (OMIM:277380)
- MMACHC (metabolism of cobalamin associated C): Methylmalonic acidemia with homocystinuria, type cblC (ORPHA:79282, very frequent); methylmalonic aciduria and homocystinuria type cblC (OMIM:277400, 1/3)
- MMADHC (metabolism of cobalamin associated D): methylmalonic aciduria and homocystinuria type cblD (OMIM:277410); Homocystinuria-megaloblastic anemia cblD type (OMIM:620952, 1/1)
- MTHFD1 (methylenetetrahydrofolate dehydrogenase, cyclohydrolase and formyltetrahydrofolate synthetase 1): combined immunodeficiency and megaloblastic anemia with or without hyperhomocysteinemia (OMIM:617780, 1/1)
- MTR (5-methyltetrahydrofolate-homocysteine methyltransferase): methylcobalamin deficiency type cblG (OMIM:250940, 4/4)
- MTRR (5-methyltetrahydrofolate-homocysteine methyltransferase reductase): methylcobalamin deficiency type cblE (OMIM:236270, 2/2)
- PHGDH (phosphoglycerate dehydrogenase): PHGDH deficiency (OMIM:601815); 3-phosphoglycerate dehydrogenase deficiency, infantile/juvenile form (ORPHA:79351, occasional)
- PRDX1 (peroxiredoxin 1): methylmalonic aciduria and homocystinuria type cblC (OMIM:277400, 1/3)
- SLC19A1 (solute carrier family 19 member 1): immunodeficiency 114 (OMIM:620603, 2/2)
- SLC19A2 (solute carrier family 19 member 2): Thiamine-responsive megaloblastic anemia syndrome (ORPHA:49827, very frequent)
- SLC46A1 (solute carrier family 46 member 1): Hereditary folate malabsorption (ORPHA:90045, very frequent)
- WFS1 (wolframin ER transmembrane glycoprotein): Wolfram syndrome 1 (OMIM:222300)

Further genes annotated to more specific terms (1):
UMPS
